toll-like receptor TLR6:TLR2 signaling pathway
Mus musculus, Gene Ontology annotations

The series of molecular signals initiated by a ligand binding of a heterodimeric TLR6:TLR2 complex, followed by transmission of the signal by the activated receptor, and ending with the regulation of a downstream cellular process, e.g. transcription.

Identifier: GO:0038124
Synonyms: TLR2:TLR6 signaling pathway; toll-like receptor TLR6:TLR2 signalling pathway
Parent terms: is a toll-like receptor signaling pathway
Aspect: biological process
Evidence codes: IEA electronic annotation; ISO sequence orthology

Genes annotated directly (4):
- Myd88 (myeloid differentiation primary response gene 88): acts upstream of or within, ISO | involved in, IEA; ISO
- Rela (Rela proto-oncogene, NFKB subunit): involved in, IEA; ISO
- Tlr2 (toll-like receptor 2): involved in, ISO
- Tlr6 (toll-like receptor 6): involved in, IEA; ISO
